Organism: Homo sapiens
Source: TFLink, small- and large-scale evidence (part 2 of 2)

Targets, continued:
MIPOL1, MIS18BP1, MKNK2, MKRN2OS, MKS1, MKX, MLIP, MLLT10, MMAB, MMP12, MMP13, MMP24OS, MMP28, MMP7, MMRN1, MMS19, MNT, MON2, MORC2, MORF4L1, MORN1, MORN4, MORN5, MPHOSPH9, MPZL1,
MRAS, MRC1, MRC2, MRGBP, MRGPRD, MRLN, MRM2, MRO, MROH1, MROH5, MRPL10, MRPL13, MRPL18, MRPL22, MRPL27, MRPL28, MRPL32, MRPL36, MRPL38, MRPL48, MRPL9, MRPS14, MRPS18A, MRPS18B, MRPS22,
MRPS23, MRPS24, MRPS27, MRPS30, MRPS31, MRTFA, MRTFB, MS4A14, MS4A4E, MS4A7, MSANTD2, MSGN1, MSH3, MSH5, MSI2, MSLNL, MSMP, MSRB1, MSRB2, MSRB3, MT-CYB, MTARC2, MTBP, MTDH, MTERF1,
MTERF2, MTERF4, MTFR1, MTFR2, MTG2, MTHFD2L, MTMR10, MTMR2, MTMR4, MTNAP1, MTREX, MTRNR2L1, MTRNR2L11, MTRR, MTSS1, MTTP, MTURN, MTX1, MUC19, MUC2, MUCL1, MUS81, MVK, MX1, MX2,
MXD1, MXRA7, MYB, MYBL1, MYBPC1, MYC, MYCBP2, MYCBPAP, MYH11, MYH7B, MYH9, MYL11, MYL2, MYL4, MYLK, MYO15B, MYO18A, MYO18B, MYO1D, MYO1E, MYO5A, MYO9A, MYORG, MYOT, MYOZ3,
MYPN, MYRF, N4BP1, N4BP3, NAA25, NAA30, NAA40, NAALADL2, NACC2, NADK2, NADSYN1, NAE1, NAGK, NAMPT, NAP1L1, NAPEPLD, NARF, NASP, NAT10, NAV1, NAV3, NBEA, NBEAL1, NBEAL2, NBN,
NBPF1, NBR1, NCALD, NCAM2, NCAPD2, NCAPD3, NCBP2, NCBP2AS2, NCBP3, NCEH1, NCK1, NCKAP1L, NCOA2, NCOA4, NCOA6, NCR3, NCSTN, NDE1, NDRG1, NDUFA13, NDUFA8, NDUFAF6, NDUFAF7, NDUFAF8, NDUFB5,
NDUFB6, NDUFB8, NDUFB9, NDUFS7, NECAB2, NECAB3, NECTIN2, NECTIN3, NEDD4L, NEK11, NEK3, NEK6, NEK9, NELFA, NELFCD, NELFE, NELL2, NENF, NEO1, NES, NEU1, NEU3, NEURL1B, NEUROD2, NEUROD6,
NEXN, NF1, NFASC, NFAT5, NFATC3, NFE2L1, NFE2L2, NFE2L3, NFKBIE, NFKBIZ, NFRKB, NFYC, NGFR, NHLH2, NHS, NIBAN1, NICN1, NIM1K, NIPSNAP2, NISCH, NIT1, NKAIN1, NKD2, NKTR, NLE1,
NLGN1, NLK, NLRP2, NLRP3, NLRP6, NLRX1, NMD3, NME1, NME2, NME4, NME6, NME7, NME9, NMRAL1, NMRK1, NMT1, NNT, NOC3L, NOL11, NOL4L, NOL7, NOP14, NOP56, NOPCHAP1, NOS2,
NOS3, NOTCH1, NOTCH4, NOX5, NOXA1, NOXO1, NPAS3, NPAS4, NPC2, NPDC1, NPEPPS, NPLOC4, NPNT, NPPB, NPR1, NPR2, NPRL3, NPTXR, NQO1, NR1D1, NR1D2, NR1H3, NR1I3, NR2C2, NR2F1,
NR4A1, NR6A1, NRBP1, NRDC, NRG3, NRG4, NRGN, NRN1, NRP1, NRXN1, NRXN2, NRXN3, NSD3, NSMAF, NSUN3, NSUN6, NT5C2, NT5C3B, NT5DC3, NTAN1, NTHL1, NTM, NTMT1, NTN1, NTNG1,
NTNG2, NTS, NUBPL, NUDCD1, NUDT1, NUDT14, NUDT17, NUDT4, NUDT4B, NUDT5, NUF2, NUP107, NUP205, NUP214, NUP37, NUP54, NUP62, NUP85, NUP88, NUP98, NXPE1, OAS1, OAZ2, OBSCN, OCC1,
OCEL1, ODAD4, ODF2, OGDHL, OGFOD2, OGFOD3, OLFM1, OLIG2, OMG, ONECUT3, OPA1, OPALIN, OPN5, OR10A6, OR10D3, OR10G4, OR10J1, OR10X1, OR13G1, OR14A2, OR1N1, OR1N2, OR2AK2, OR2H1, OR2I1,
OR2V1, OR52A1, OR56A3, OR5A2, OR6C1, OR6C3, OR6K2, OR6K3, OR6K6, OR6Y1, OR7A17, OR8B4, OR8H1, OR8I2, OR9G1, ORC6, OSBPL10, OSBPL2, OSBPL3, OSGIN1, OSGIN2, OSTN, OTOGL, OTOL1, OTUD7B,
OTX2, P3H2, P4HA2, P4HB, PAAF1, PABPC1, PACS1, PACS2, PACSIN2, PADI4, PAEP, PAF1, PAG1, PAH, PAK1, PAK3, PAK6, PALLD, PALM, PALM2AKAP2, PAM16, PANK1, PANK4, PAPLN, PAPOLG,
PAPPA, PAQR4, PARD3, PARL, PARP10, PARP14, PARP15, PARPBP, PARVB, PASK, PATL1, PATL2, PAWR, PAX3, PAX6, PAXBP1, PBLD, PBX1, PC, PCBD1, PCBP3, PCCA, PCCB, PCDH1, PCDH12,
PCDH15, PCDH7, PCDHA11, PCDHAC2, PCDHB1, PCDHB13, PCDHB2, PCDHB7, PCDHGB4, PCDHGB5, PCDHGB6, PCDHGB7, PCED1B, PCF11, PCGF1, PCLAF, PCMTD1, PCMTD2, PCNP, PCNX1, PCNX2, PCOLCE2, PCSK1, PCSK6, PCYOX1L,
PCYT1A, PCYT1B, PDCD10, PDCD11, PDCD6, PDCD7, PDE11A, PDE1C, PDE4A, PDE4D, PDE5A, PDE6C, PDE7B, PDE8A, PDE8B, PDE9A, PDGFD, PDGFRA, PDHX, PDIA5, PDP1, PDP2, PDZK1, PDZRN4, PECAM1,
PEMT, PEPD, PER1, PEX16, PEX5L, PFDN1, PFDN2, PFKFB1, PFKFB2, PFKFB3, PFKP, PFN2, PFN4, PGAM1, PGAP2, PGBD3, PGF, PGRMC2, PGS1, PHACTR1, PHC2, PHC3, PHF12, PHF14, PHF19,
PHF21A, PHF23, PHLDA1, PHLDB1, PHLDB2, PHYH, PHYHD1, PI3, PI4KA, PI4KB, PIAS1, PIEZO1, PIGB, PIGC, PIGG, PIGL, PIGO, PIGS, PIGU, PIGV, PIK3AP1, PIK3C2A, PIK3C2B, PIK3C2G, PIK3CA,
PIK3CB, PIK3R1, PIMREG, PIP4K2C, PIP4P2, PIP5K1B, PIP5KL1, PIPOX, PITHD1, PITRM1, PITX1, PIWIL1, PKD1L1, PKD1L2, PKD2L1, PKIB, PKMYT1, PKN3, PLA2G15, PLA2G4A, PLA2G4C, PLA2G6, PLAAT1, PLAC8L1, PLAT,
PLAUR, PLB1, PLBD2, PLCB1, PLCB4, PLCE1, PLCG1, PLCG2, PLCH1, PLCXD2, PLCZ1, PLD1, PLD4, PLEKHA2, PLEKHA5, PLEKHF2, PLEKHG3, PLEKHG5, PLEKHG7, PLEKHJ1, PLEKHM1, PLEKHO1, PLK1, PLK2, PLOD2,
PLPBP, PLPP5, PLRG1, PLS1, PLSCR1, PLSCR2, PLXDC1, PLXNA2, PLXNB2, PLXND1, PMEL, PMF1, PMPCA, PNKP, PNMT, PNN, PNPLA3, PNPLA7, PNRC2, POFUT1, POGLUT3, POLA2, POLB, POLD2, POLE,
POLG, POLK, POLM, POLN, POLR1B, POLR1F, POLR2A, POLR2B, POLR2H, POMGNT2, POMT1, POMT2, POP5, POPDC2, POR, POU1F1, POU2AF1, POU2F1, POU4F1, POU6F1, POU6F2, PPARG, PPDPF, PPFIA1, PPFIA2,
PPFIA4, PPFIBP2, PPHLN1, PPIP5K2, PPM1A, PPM1D, PPM1L, PPOX, PPP1CB, PPP1R10, PPP1R12A, PPP1R12B, PPP1R13B, PPP1R15B, PPP1R16A, PPP1R1A, PPP1R1B, PPP1R2, PPP1R3C, PPP1R3D, PPP1R42, PPP2CA, PPP2CB, PPP2R1B, PPP2R2B,
PPP2R3C, PPP2R5C, PPP2R5D, PPP2R5E, PPP4R3B, PPP5C, PPP6R3, PPWD1, PRC1, PRCC, PRDM11, PRDM15, PRDM2, PREPL, PREX1, PREX2, PRKAA2, PRKAB2, PRKAR1B, PRKCH, PRKCSH, PRKD3, PRKDC, PRLR, PRMT2IP,
PRMT7, PROCA1, PROM1, PRORP, PROSER1, PROX1, PRPF18, PRPF3, PRPF31, PRPF39, PRPF40A, PRPF40B, PRPSAP2, PRR11, PRR16, PRR23A, PRR23B, PRR27, PRR29, PRR3, PRR5, PRR5L, PRRC2B, PRRG1, PRRG4,
PRRT1B, PRSS38, PRSS58, PRTG, PRXL2A, PSAP, PSD, PSG7, PSMA2, PSMA6, PSMB4, PSMB6, PSMC5, PSMC6, PSMD11, PSMD2, PSMD4, PSMD5, PSMF1, PSMG3, PSPC1, PSTPIP2, PTCH1, PTEN, PTGS1,
PTK2, PTK2B, PTK7, PTPA, PTPDC1, PTPN13, PTPN3, PTPN4, PTPRB, PTPRD, PTPRM, PTPRO, PTPRQ, PTPRR, PTPRZ1, PTTG1IP, PUF60, PUS7, PVALB, PWWP2A, PXDN, PXMP2, PXN, PXYLP1, PYDC2,
PYHIN1, QDPR, QSER1, QTMAN, QTRT2, R3HCC1L, R3HDM2, RAB11A, RAB20, RAB21, RAB30, RAB37, RAB3C, RAB3GAP2, RAB3IL1, RAB3IP, RAB40C, RAB5A, RAB5C, RAB7A, RAB7B, RABEP1, RABEP2, RABGAP1, RABGAP1L,
RABGEF1, RACGAP1, RACK1, RAD1, RAD23B, RAD51B, RAD51D, RAD54B, RADIL, RAE1, RAF1, RALGAPA1, RALGDS, RALY, RALYL, RAMP2, RAMP3, RANBP1, RANBP17, RANBP3, RAP1GAP, RAPGEF5, RAPGEF6, RAPGEFL1, RARB,
RASA2, RASAL2, RASEF, RASGEF1B, RASGEF1C, RASGRP4, RASSF3, RASSF4, RASSF5, RASSF8, RASSF9, RBCK1, RBKS, RBL2, RBM14, RBM17, RBM20, RBM25, RBM26, RBM28, RBM45, RBM5, RBMS3, RBP1, RBSN,
RC3H1, RC3H2, RCBTB2, RCN1, RCOR3, RDH10, RDX, REEP3, REEP5, RELA, RELN, REPIN1, REPS1, RESF1, RETREG3, REV3L, REXO5, RFTN1, RFX4, RFX8, RGL2, RGL4, RGMB, RGS14, RGS22,
RGS3, RGS4, RGS6, RGS7, RGS9, RGSL1, RHBDL3, RHBG, RHCE, RHEX, RHOBTB3, RHOJ, RHOT1, RIC1, RIC8A, RICTOR, RIF1, RIMKLA, RIMS2, RIMS3, RIN3, RINL, RIOK1, RIOX2, RMDN1,
RMDN2, RMDN3, RNASE13, RNF10, RNF11, RNF111, RNF13, RNF135, RNF14, RNF141, RNF145, RNF150, RNF151, RNF166, RNF168, RNF185, RNF212B, RNF213, RNF34, RNF40, RNF43, RNF5, RNF7, RNFT1, RNLS,
ROBO1, ROBO2, ROGDI, RORA, RPAP2, RPAP3, RPH3A, RPH3AL, RPL13A, RPL18A, RPL22L1, RPL23, RPL26L1, RPL27, RPL27A, RPL29, RPL3, RPL30, RPL35A, RPL37, RPL37A, RPL38, RPL39L, RPL4, RPL7,
RPL7L1, RPL8, RPLP1, RPRD2, RPS11, RPS18, RPS19, RPS2, RPS25, RPS27AP5, RPS3, RPS6KA4, RPS6KA5, RPS6KB1, RPS8, RPS9, RPSA, RPUSD3, RRAGA, RREB1, RRP1, RRP36, RRP8, RSBN1L, RSF1,
RSKR, RSPH1, RSPH6A, RSPH9, RSRC1, RSRC2, RTKN, RTL6, RTN1, RTN3, RTN4IP1, RUFY2, RUNX1, RUNX1T1, RUNX2, RUNX3, RUSC1, RUVBL2, RWDD1, RXRA, RXYLT1, RYK, RYR3, S100A11, S100A16,
S100A4, S100A5, S100P, SAAL1, SACK1C, SACM1L, SAMD12, SAMD15, SAMD4A, SAMD4B, SAMHD1, SAP30BP, SAR1A, SAR1B, SART3, SAXO6, SBDS, SBF1, SBNO1, SBSPON, SC5D, SCAF11, SCAMP2, SCAPER, SCARB2,
SCG5, SCIN, SCML2, SCN2B, SCNM1, SCNN1A, SCPEP1, SCRN1, SCRT2, SCYL1, SCYL2, SDC3, SDCCAG8, SDF2, SDF2L1, SDHA, SDHAF2, SDHB, SDK1, SDR9C7, SDS, SEC11C, SEC14L1, SEC16A, SEC16B,
SEC22C, SEC23A, SEC23B, SEC24C, SEC24D, SEC31B, SEC61A1, SEC61A2, SEC61G, SEC62, SEC63, SECISBP2, SECISBP2L, SEL1L3, SELENOS, SELPLG, SEMA3B, SEMA3C, SEMA3E, SEMA4A, SEMA4D, SENP1, SENP2, SENP5, SENP7,
SENP8, SEPTIN4, SEPTIN7, SEPTIN9, SERINC4, SERPINA1, SERPINE2, SERPING1, SERPINI1, SETBP1, SETD1B, SETD3, SETD5, SETD6, SETD7, SETX, SEZ6, SF1, SF3A1, SF3A2, SF3B2, SF3B3, SFRP4, SFSWAP, SFT2D1,
SFXN4, SFXN5, SGCA, SGCD, SGK3, SGMS1, SGO1, SGSH, SH3BGRL2, SH3BP5, SH3BP5L, SH3GL1, SH3RF1, SH3RF2, SH3TC2, SHANK1, SHBG, SHD, SHF, SHOC1, SHOX2, SHROOM2, SIAE, SIDT1, SIK3,
SIKE1, SIN3A, SINHCAF, SIPA1, SIPA1L1, SIPA1L2, SIRAL2, SIRPA, SIRT1, SIRT6, SIX1, SKAP1, SKAP2, SKIC2, SKIC3, SKIC8, SKIDA1, SLA, SLAIN2, SLAMF7, SLC10A6, SLC11A2, SLC12A4, SLC12A5, SLC12A6,
SLC12A7, SLC16A14, SLC16A3, SLC16A5, SLC16A7, SLC17A8, SLC18A3, SLC19A1, SLC20A2, SLC22A2, SLC22A4, SLC22A5, SLC22A8, SLC25A13, SLC25A16, SLC25A19, SLC25A22, SLC25A25, SLC25A27, SLC25A28, SLC25A36, SLC25A39, SLC25A45, SLC25A46, SLC26A10P,
SLC26A11, SLC26A5, SLC26A7, SLC27A6, SLC29A1, SLC29A2, SLC29A3, SLC2A13, SLC2A4RG, SLC2A9, SLC30A5, SLC30A9, SLC34A2, SLC35A5, SLC35B1, SLC35E1, SLC35H1, SLC36A3, SLC38A10, SLC38A2, SLC38A6, SLC38A9, SLC39A11, SLC39A3, SLC39A8,
SLC3A2, SLC41A1, SLC41A2, SLC43A3, SLC44A1, SLC45A2, SLC47A1, SLC4A2, SLC4A5, SLC4A7, SLC4A8, SLC51A, SLC5A6, SLC60A2, SLC6A2, SLC6A3, SLC6A6, SLC7A13, SLC7A6, SLC8B1, SLC9A3, SLC9A5, SLC9A9, SLC9B2, SLCO3A1,
SLCO6A1, SLF2, SLFN11, SLFN12L, SLIRP, SLIT2, SLN, SLTM, SLX9, SMAD4, SMAD7, SMARCA5, SMARCC2, SMARCD2, SMARCD3, SMARCE1, SMC2, SMC4, SMCO1, SMCO2, SMCO4, SMG1, SMG5, SMG6, SMG8,
SMIM2, SMIM35, SMIM36, SMNDC1, SMPD4, SMURF2, SMYD2, SNAPC3, SNAPC4, SNF8, SNRNP200, SNRNP35, SNRPD1, SNRPE, SNTB1, SNTG1, SNUPN, SNX11, SNX16, SNX18, SNX19, SNX2, SNX29, SNX3, SNX31,
SOCS2, SOCS7, SORBS1, SORBS3, SORCS3, SORL1, SOSTDC1, SOX13, SOX21, SOX4, SOX5, SP110, SP6, SPA17, SPACA7, SPAG1, SPAG4, SPAG5, SPAG9, SPARC, SPATA16, SPATA17, SPATA19, SPATA6, SPATA7,
SPATC1, SPC25, SPDL1, SPECC1, SPESP1, SPG11, SPG7, SPIDR, SPINK14, SPINT2, SPIRE2, SPMIP3, SPMIP4, SPOCD1, SPON2, SPOP, SPOUT1, SPPL2B, SPR, SPRED1, SPRTN, SPSB4, SPTA1, SPTAN1, SPTBN2,
SPTSSB, SQOR, SQSTM1, SRCIN1, SRGAP1, SRGAP2, SRGAP3, SRP54, SRP68, SRPK1, SRPRA, SRRM4, SRSF10, SRSF11, SRSF2, SSB, SSBP3, SSH1, SSMEM1, SSNA1, SSPN, SSRP1, SSUH2, SSX5, ST13,
ST14, ST20, ST3GAL1, ST3GAL4, ST6GAL1, STAG1, STAG2, STAM, STAMBPL1, STARD10, STARD13, STARD3, STARD7, STAT3, STAT6, STAU2, STIM1, STIMATE, STIMATE-MUSTN1, STING1, STK10, STK17A, STK17B, STK24, STK25,
STK3, STK38, STK38L, STK39, STK4, STKLD1, STMND1, STON2, STPG1, STRBP, STRIP2, STRN, STRN3, STT3A, STT3B, STX16-NPEPL1, STX18, STX1A, STX2, STX4, STXBP3, STYX, SUB1, SUCLG1, SUDS3,
SUFU, SUGP2, SULF1, SULT1A1, SUMF2, SUN3, SUOX, SUPT20H, SUPT4H1, SUPT6H, SUV39H2, SV2B, SV2C, SVIL, SVOPL, SWAP70, SWT1, SYBU, SYCP2, SYCP3, SYMPK, SYNE1, SYNE2, SYNE4, SYNGAP1,
SYNGR2, SYNJ1, SYNJ2, SYNPO, SYNPR, SYNRG, SYPL1, SYS1, SYS1-DBNDD2, SYT1, SYT8, SYTL2, SYVN1, SZT2, TACC2, TAF6L, TAF8, TAF9, TAFA2, TAMM41, TANGO6, TAOK1, TAOK3, TAPT1, TARBP1,
TARDBP, TARS3, TASOR2, TATDN1, TATDN3, TBC1D15, TBC1D17, TBC1D2, TBC1D21, TBC1D22A, TBC1D2B, TBC1D31, TBC1D32, TBCCD1, TBCD, TBCE, TBCEL, TBL1X, TBL1XR1, TBL2, TBR1, TBX19, TBX20, TC2N, TCEA2,
TCERG1, TCF12, TCF19, TCF25, TCF7L2, TCL1A, TCP1, TCP11, TCTN1, TCTN2, TDP2, TDRD6, TECTA, TEDC1, TELO2, TENM2, TENM4, TEPSIN, TERF1, TERF2, TESC, TESMIN, TEX19, TEX2, TF,
TFDP2, TFE3, TFF1, TFIP11, TFRC, TG, TGFB1I1, TGFBR2, TGIF1, TGIF2, TGIF2-RAB5IF, TGM4, TGM7, TGOLN2, TGS1, TH, THADA, THAP10, THAP2, THBS1, THBS3, THEM4, THG1L, THNSL2, THRB,
THSD4, THSD7A, THUMPD1, THUMPD2, TIAM2, TICAM2, TIMELESS, TIMM44, TIMM50, TIMP2, TIPARP, TIPE2, TK1, TKFC, TLK1, TLK2, TLX1, TM2D3, TM4SF1, TM7SF2, TM7SF3, TM9SF4, TMBIM4, TMBIM6, TMC1,
TMC6, TMCC2, TMED4, TMED5, TMED7, TMED9, TMEM100, TMEM106A, TMEM106B, TMEM106C, TMEM117, TMEM120A, TMEM121B, TMEM132A, TMEM132B, TMEM132E, TMEM147, TMEM14EP, TMEM150B, TMEM167A, TMEM168, TMEM175, TMEM178A, TMEM178B, TMEM179,
TMEM183A, TMEM184B, TMEM207, TMEM212, TMEM231, TMEM232, TMEM237, TMEM243, TMEM247, TMEM248, TMEM250, TMEM263, TMEM273, TMEM41A, TMEM44, TMEM53, TMEM62, TMEM63A, TMEM64, TMEM68, TMEM70, TMEM94, TMOD2, TMOD3, TMOD4,
TMPO, TMPRSS7, TMPRSS9, TMTC3, TMX1, TMX3, TNFAIP6, TNFRSF10B, TNFRSF11B, TNFRSF9, TNFSF11, TNFSF15, TNFSF8, TNIK, TNIP3, TNK2, TNNT2, TNP2, TNPO2, TNR, TNRC6A, TNS1, TNS3, TNXB, TOB1,
TOMM20, TONSL, TOP1MT, TOP2A, TOP3A, TOPBP1, TOR1AIP1, TOR1AIP2, TOR3A, TOX3, TP53BP1, TP53BP2, TP53I13, TP53INP1, TP53RK, TP63, TPCN1, TPD52, TPD52L1, TPGS1, TPI1, TPK1, TPM1, TPM3, TPP1,
TPRN, TRA2B, TRADD, TRAF1, TRAF6, TRAPPC3, TRAPPC4, TRAPPC9, TRAV40, TRBC2, TRBJ2-1, TRBV5-4, TRDMT1, TRGJP2, TRHDE, TRIAP1, TRIB1, TRIM11, TRIM14, TRIM25, TRIM26, TRIM28, TRIM35, TRIM37, TRIM42,
TRIM44, TRIM59, TRIM65, TRIM67, TRIM71, TRIM8, TRIM9, TRIML2, TRIP10, TRIP11, TRIP13, TRIP4, TRIQK, TRMT10B, TRMT10C, TRMT2A, TRMU, TRNT1, TRO, TRPC1, TRPC3, TRPM1, TRPM3, TRPM6, TRPS1,
TRRAP, TRUB2, TSEN2, TSEN34, TSLIG3A, TSPAN18, TSPAN19, TSPAN31, TSPYL1, TSSC4, TSSK1B, TSSK3, TSSK6, TST, TSTD1, TTC1, TTC12, TTC14, TTC17, TTC21A, TTC21B, TTC23, TTC28, TTC3, TTC33,
TTC38, TTC39A, TTC6, TTC7B, TTC8, TTC9, TTC9C, TTI1, TTK, TTLL3, TTLL4, TTLL5, TTLL9, TTN, TUBA1A, TUBA1C, TUBG2, TUBGCP3, TUFT1, TUT4, TVP23B, TXK, TXLNG, TXNDC11, TXNDC15,
TXNDC17, TXNDC5, TXNDC8, TXNDC9, TXNIP, TXNL1, TXNRD1, TYK2, TYMS, TYW1, U2SURP, UAP1, UAP1L1, UBAC1, UBAC2, UBALD2, UBAP1L, UBAP2L, UBASH3B, UBB, UBC, UBE2D1, UBE2D3, UBE2D4, UBE2E1,
UBE2E2, UBE2F, UBE2L3, UBE2L6, UBE2Q1, UBE2V2, UBE2Z, UBFD1, UBP1, UBR4, UBR5, UBTF, UBXN1, UBXN11, UBXN7, UBXN8, UCK1, UCKL1, UCN3, UFC1, UFSP2, UGCG, UGGT2, UGT3A1, ULK2,
ULK4, UMPS, UNC119B, UNC5CL, UNC5D, UNG, UNK, UNKL, UPF1, UPK1B, UQCC1, UQCC2, URB1, URGCP, UROD, USB1, USH2A, USO1, USP10, USP12, USP15, USP21, USP24, USP3, USP31,
USP33, USP34, USP35, USP36, USP40, USP42, USP43, USP44, USP47, USP54, USP7, UTP11, UTP4, UTRN, UTS2B, UTS2R, UVRAG, UVSSA, UXS1, VANGL1, VARS2, VASH1, VASH2, VAT1L, VCL,
VCPKMT, VDAC3, VEGFA, VEGFB, VEPH1, VEZF1, VHL, VILL, VIPR1, VIRMA, VIT, VKORC1, VMP1, VNN2, VPS11, VPS13A, VPS13B, VPS13C, VPS26C, VPS35, VPS35L, VPS37A, VPS37B, VPS39, VPS41,
VPS45, VPS50, VPS8, VRK3, VTN, VWA3A, VWA5A, VWA5B2, VWC2L, WAPL, WASHC4, WASHC5, WBP1L, WBP2, WDFY3, WDPCP, WDR19, WDR20, WDR35, WDR36, WDR37, WDR41, WDR45B, WDR5, WDR53,
WDR59, WDR74, WDR76, WDR82, WDR88, WDR89, WFDC1, WFDC3, WHAMM, WHRN, WIF1, WIPF2, WNK1, WNK2, WNK4, WNT16, WNT2B, WNT8B, WRAP73, WRN, WRNIP1, WWC1, WWP1, WWP2, WWTR1,
XCL2, XCR1, XKR3, XPC, XPNPEP3, XPO1, XPO6, XPO7, XRCC2, XRCC4, XRN1, XRRA1, XXYLT1, XYLB, XYLT2, YAP1, YEATS2, YIF1A, YIPF3, YIPF4, YJU2B, YPEL3, YTHDC2, YTHDF3, ZACN,
ZBBX, ZBED5, ZBED8, ZBTB10, ZBTB20, ZBTB21, ZBTB22, ZBTB38, ZBTB44, ZBTB45, ZBTB47, ZBTB48, ZBTB49, ZC3H11A, ZC3H12A, ZC3H12C, ZC3H14, ZC3H6, ZC3H7A, ZCCHC24, ZCCHC7, ZDHHC12, ZDHHC14, ZDHHC16, ZDHHC4,
ZEB2, ZER1, ZFAND1, ZFAND2B, ZFAND6, ZFHX4, ZFP64, ZFP91-CNTF, ZFYVE16, ZFYVE26, ZFYVE27, ZGPAT, ZHX1, ZHX1-C8orf76, ZHX2, ZHX3, ZKSCAN1, ZKSCAN7, ZMAT4, ZMIZ2, ZMYND19, ZMYND8, ZNF10, ZNF106, ZNF107,
ZNF117, ZNF134, ZNF148, ZNF16, ZNF197, ZNF20, ZNF200, ZNF213, ZNF226, ZNF248, ZNF250, ZNF285, ZNF300, ZNF335, ZNF365, ZNF366, ZNF385B, ZNF385C, ZNF41, ZNF420, ZNF462, ZNF473, ZNF496, ZNF500, ZNF518A,
ZNF527, ZNF536, ZNF554, ZNF568, ZNF569, ZNF570, ZNF572, ZNF593, ZNF613, ZNF630, ZNF639, ZNF641, ZNF644, ZNF652, ZNF66, ZNF672, ZNF677, ZNF692, ZNF704, ZNF706, ZNF710, ZNF713, ZNF721, ZNF747, ZNF800,
ZNF837, ZNF839, ZNF84, ZNF92, ZNFX1, ZNHIT3, ZNRF1, ZP3, ZPBP, ZPR1, ZRANB2, ZSCAN10, ZSCAN2, ZSCAN31, ZSCAN5C, ZWILCH

Transcription factor: CDK2 (cyclin dependent kinase 2)
